Cell type: Tip cells, Multiple tissues
Species: Mus musculus
Database: singleCellBase
Papers: Single-Cell Transcriptome Atlas of Murine Endothelial cellss
Tissue: Multiple tissues

Markers, PMID 32059779 (3):
Col4a2, Trp53i11, Apln
